# WASH complex

Organism: Homo sapiens
Source: Gene Ontology annotations
Aspect: cellular component
Evidence codes: IBA biological aspect of ancestor; IDA direct assay; IEA electronic annotation; ISS sequence or structural similarity; NAS non-traceable author statement

A protein complex that localizes at the surface of endosomes, where it recruits and activates the Arp2/3 complex to induce actin polymerization. In human, the WASH complex is composed of F-actin-capping protein subunits alpha and beta, WASH1, FAM21, KIAA1033, KIAA0196 and CCDC53.

Genes annotated directly (18):
- A0AAG2TVC3: part of, IEA
- CAPZA1 (capping actin protein of muscle Z-line subunit alpha 1): part of, IDA PMID:19922875
- CAPZB (capping actin protein of muscle Z-line subunit beta): part of, IDA PMID:19922875
- DNAJC13 (DnaJ heat shock protein family (Hsp40) member C13): colocalizes with, IDA PMID:24643499
- RCSD1 (RCSD domain containing 1): part of, IBA
- SNX27 (sorting nexin 27): colocalizes with, IDA PMID:21602791; IDA PMID:23563491
- TBC1D23 (TBC1 domain family member 23): colocalizes with, IDA PMID:29084197; IEA
- WASH2P (WASP family homolog 2, pseudogene): part of, NAS PMID:19922875; IEA; ISS; IBA
- WASH3P (WASP family homolog 3, pseudogene): part of, NAS PMID:19922875; IEA; ISS; IBA
- WASH4P (WASP family homolog 4, pseudogene): part of, NAS PMID:19922875; IEA; ISS; IBA
- WASH6P (WASP family homolog 6, pseudogene): part of, NAS PMID:19922875; IEA; ISS; IBA
- WASHC1 (WASH complex subunit 1): part of, IDA PMID:19922875; NAS PMID:19922875; IEA; IBA
- WASHC2A (WASH complex subunit 2A): part of, NAS PMID:19922875; ISS; IBA
- WASHC2C (WASH complex subunit 2C): part of, IDA PMID:19922875; NAS PMID:19922875; IBA
- WASHC3 (WASH complex subunit 3): part of, IDA PMID:19922875; NAS PMID:19922875; IEA; IBA
- WASHC4 (WASH complex subunit 4): part of, IDA PMID:19922875; NAS PMID:19922875; IEA; IBA
- WASHC5 (WASH complex subunit 5): part of, IDA PMID:19922875; NAS PMID:19922875; IEA; IBA
- WIPF3 (WAS/WASL interacting protein family member 3): part of, IEA; IBA

Identifier: GO:0071203
Parent terms: is a protein-containing complex; part of cytoplasm
